# Esophageal adenocarcinoma

Organism: Homo sapiens
Source: miEAA, MNDR precursor

microRNAs (3):
- hsa-mir-17
- hsa-mir-202
- hsa-mir-375
